Gene set: Fructose and mannose metabolism
Species: Saccharomyces cerevisiae
Database: YeastEnrichr library KEGG 2019
Set type: genes taking part in a curated pathway

Genes (21):
DAK1 TPI1 GLK1 MAN2 PFK1 HXK1 PFK27 FBA1 DAK2 PSA1 PMI40 PFK2 PFK26 SOR1 DSF1 FBP1 HXK2 SEC53 EMI2 SOR2 FBP26
